46,XY sex reversal 6
Homo sapiens, Rat Genome Database disease ontology annotations

A 46 XY sex reversal characterized by an XY karyotype, phenotypically female genitalia and failure to develop secondary sexual characteristics at puberty including menstruation that has material basis in heterozygous mutation in the MAP3K1 gene on chromosome 5q11.2.

Identifier: DOID:0111769
Synonyms: 46,XY GONADAL DYSGENESIS, PARTIAL OR COMPLETE, MAP3K1-RELATED; 46,XY sex reversal, type 6; MAP3K1-related 46,XY sex reversal, partial or complete; SRXY6
Parent terms: is a autosomal dominant disease; is a 46,XY complete gonadal dysgenesis
Evidence codes: IAGP association of genotype and phenotype

Genes annotated directly (1):
- MAP3K1 (mitogen-activated protein kinase kinase kinase 1): IAGP from ClinVar; IAGP from OMIM; IAGP from ClinVar PMID:11242112; 8 more
